# no swallowing reflex

Organism: Mus musculus
Source: Mouse Genome Informatics, Mammalian Phenotype annotations of single-gene genotypes

inability to pull food through the esophagus to the stomach in response to feeding

Genes whose perturbation gives this phenotype (4):
- Dhcr7 (7-dehydrocholesterol reductase): Dhcr7<tm1Fdp>/Dhcr7<tm1Fdp> PMID:11230174
- Ntrk2 (neurotrophic tyrosine kinase, receptor, type 2): Ntrk2<tm1Bbd>/Ntrk2<tm1Bbd> PMID:8402890
- Nr2f1 (nuclear receptor subfamily 2, group F, member 1): Nr2f1<tm1Mjts>/Nr2f1<tm1Mjts> PMID:9271116
- Pts (6-pyruvoyl-tetrahydropterin synthase): Pts<tm1Thny>/Pts<tm1Thny> PMID:12734191

Identifier: MP:0001437
Parent terms: is a abnormal suckling behavior
